Organism: Rattus norvegicus
Source: miEAA, miRWalk GO mature

microRNAs (1):
rno-miR-31a-5p

microRNA set: GO0060913 cardiac cell fate determination
